Set: 15273739-Table2
Species: Homo sapiens
Database: Harmonizome dataset GeneSigDB Published Gene Signatures
Study: PMID:15273739
Link: http://genesigdb.org/genesigdb/signaturedetail.jsp?signatureId=15273739-Table2
Set type: PubMedID
Association: gene-PubMedID associations by PubMedID of publication reporting gene signature
Measurement: association by data aggregation

Genes (71):
- CBLIF (cobalamin binding intrinsic factor)
- PLEKHG5 (pleckstrin homology and RhoGEF domain containing G5)
- VSIG2 (V-set and immunoglobulin domain containing 2)
- CPA2 (carboxypeptidase A2)
- PGC (progastricsin)
- CHGA (chromogranin A)
- SLC7A8 (solute carrier family 7 member 8)
- CA2 (carbonic anhydrase 2)
- GPAT3 (glycerol-3-phosphate acyltransferase 3)
- B3GALT4 (beta-1,3-galactosyltransferase 4)
- SYTL5 (synaptotagmin like 5)
- LTF (lactotransferrin)
- UBL3 (ubiquitin like 3)
- MAP7D2 (MAP7 domain containing 2)
- ARID4B (AT-rich interaction domain 4B)
- CRIPAK
- FCGBP (Fc gamma binding protein)
- LYPD6B (LY6/PLAUR domain containing 6B)
- SYTL2 (synaptotagmin like 2)
- MAL (mal, T cell differentiation protein (MAL blood group))
- BICDL1 (BICD family like cargo adaptor 1)
- AKR1B10 (aldo-keto reductase family 1 member B10)
- FKBP5 (FKBP prolyl isomerase 5)
- ATP2A3 (ATPase sarcoplasmic/endoplasmic reticulum Ca2+ transporting 3)
- HPGD (15-hydroxyprostaglandin dehydrogenase)
- RHOBTB1 (Rho related BTB domain containing 1)
- AKR1C3 (aldo-keto reductase family 1 member C3)
- EFNA5 (ephrin A5)
- AKR1C4 (aldo-keto reductase family 1 member C4)
- CXCL17 (C-X-C motif chemokine ligand 17)
- MT2A (metallothionein 2A)
- GSTA3 (glutathione S-transferase alpha 3)
- C5 (complement C5)
- THSD4 (thrombospondin type 1 domain containing 4)
- AKR1C2 (aldo-keto reductase family 1 member C2)
- FBP1 (fructose-bisphosphatase 1)
- CYP3A7 (cytochrome P450 family 3 subfamily A member 7)
- HMGCS2 (3-hydroxy-3-methylglutaryl-CoA synthase 2)
- ALDH3A1 (aldehyde dehydrogenase 3 family member A1)
- UGT1A1 (UDP glucuronosyltransferase family 1 member A1)
- TFF1 (trefoil factor 1)
- GKN1 (gastrokine 1)
- PPFIBP2 (PPFIB scaffold protein 2)
- VSIR (V-set immunoregulatory receptor)
- TFF2 (trefoil factor 2)
- ADH1C (alcohol dehydrogenase 1C (class I), gamma polypeptide)
- ASPRV1 (aspartic peptidase retroviral like 1)
- MT1X (metallothionein 1X)
- SIDT2 (SID1 transmembrane family member 2)
- FAM3B (FAM3 metabolism regulating signaling molecule B)
- MORN3 (MORN repeat containing 3)
- TMT1A (thiol methyltransferase 1A)
- FABP1 (fatty acid binding protein 1)
- ERBIN (erbb2 interacting protein)
- FRY (FRY microtubule binding protein)
- REG1B (regenerating family member 1 beta)
- GALNT6 (polypeptide N-acetylgalactosaminyltransferase 6)
- REG1A (regenerating family member 1 alpha)
- KRT20 (keratin 20)
- PSCA (prostate stem cell antigen)
- RNASE1 (ribonuclease A family member 1, pancreatic)
- ACSS2 (acyl-CoA synthetase short chain family member 2)
- SH3BGRL2 (SH3 domain binding glutamate rich protein like 2)
- SYTL1 (synaptotagmin like 1)
- MT1F (metallothionein 1F)
- ZBTB7C (zinc finger and BTB domain containing 7C)
- REG3A (regenerating family member 3 alpha)
- CLPS (colipase)
- GSTA1 (glutathione S-transferase alpha 1)
- PPARA (peroxisome proliferator activated receptor alpha)
- IL1R2 (interleukin 1 receptor type 2)
